# extended healthspan

Organism: Caenorhabditis elegans
Source: WormBase phenotype annotations

Animals exhibit an extension of healthspan, the period within which animals are or appear to be generally healthy as indicated, for example, by mobility, compared to controls.

Genes whose perturbation gives this phenotype (1):
- age-1 (Phosphatidylinositol 3-kinase age-1): (allele) WBPaper00066151

Identifier: WBPhenotype:0002671
Parent terms: is a healthspan phenotype
